Prominent supraorbital ridges
Homo sapiens, Human Phenotype Ontology gene annotations

Greater than average forward and/or lateral protrusion of the supraorbital portion of the frontal bones.

Identifier: HP:0000336
Synonyms: Prominent brow; Prominent supraorbital margins; Prominent supraorbital ridge; Protruding supraorbital ridge; Supraorbital hyperostosis
Parent terms: is a Abnormality of the supraorbital ridges
Child terms with annotated genes: Prominent supraorbital arches in adult (1)

Genes with this phenotype in their diseases (52):
- ABCC9 (ATP binding cassette subfamily C member 9): intellectual disability and myopathy syndrome (OMIM:619719, 6/6); Cantú syndrome (ORPHA:1517, frequent)
- AIP (AHR interacting HSP90 co-chaperone): Acromegaly (ORPHA:963, frequent)
- ANTXR1 (ANTXR cell adhesion molecule 1): GAPO syndrome (OMIM:230740, 2/2)
- AP1G1 (adaptor related protein complex 1 subunit gamma 1): Usmani-Riazuddin syndrome, autosomal recessive (OMIM:619548, 1/3)
- ARX (aristaless related homeobox): corpus callosum agenesis-abnormal genitalia syndrome (OMIM:300004)
- BORCS8 (BLOC-1 related complex subunit 8): neurodegeneration, infantile-onset, with optic atrophy and brain abnormalities (OMIM:620987, 1/4)
- CHD8 (chromodomain helicase DNA binding protein 8): intellectual developmental disorder with autism and macrocephaly (OMIM:615032, 29/40)
- COL11A2 (collagen type XI alpha 2 chain): otospondylomegaepiphyseal dysplasia, autosomal recessive (OMIM:215150, 3/3)
- CRELD1 (CRELD disulfide isomerase 1): Jeffries-Lakhani neurodevelopmental syndrome (OMIM:620771, 2/18)
- CTCF (CCCTC-binding factor): CTCF-related neurodevelopmental disorder (OMIM:615502, 1/46)
- EDA (ectodysplasin A): X-linked hypohidrotic ectodermal dysplasia (OMIM:305100)
- ERCC4 (ERCC excision repair 4, endonuclease catalytic subunit): XFE progeroid syndrome (OMIM:610965, 2/2)
- FBXL4 (F-box and leucine rich repeat protein 4): mitochondrial DNA depletion syndrome 13 (OMIM:615471, 1/1)
- FBXO31 (F-box protein 31): intellectual developmental disorder, autosomal recessive 45 (OMIM:615979, 3/5)
- FGFR1 (fibroblast growth factor receptor 1): osteoglophonic dysplasia (OMIM:166250, 3/5); Non-syndromic metopic craniosynostosis (ORPHA:3366, frequent)
- FHL1 (four and a half LIM domains 1): Uruguay faciocardiomusculoskeletal syndrome (OMIM:300280, 2/3)
- FLNA (filamin A): cardiac valvular dysplasia, X-linked (OMIM:314400, very rare); Melnick-Needles syndrome (ORPHA:2484, very frequent); frontometaphyseal dysplasia 1 (OMIM:305620, 9/9); 5 more
- FREM1 (FRAS1 related extracellular matrix 1): Non-syndromic metopic craniosynostosis (ORPHA:3366, frequent)
- GPR101 (G protein-coupled receptor 101): Acromegaly (ORPHA:963, frequent)
- GRIA3 (glutamate ionotropic receptor AMPA type subunit 3): X-linked intellectual disability due to GRIA3 mutations (ORPHA:364028, occasional); syndromic X-linked intellectual disability 94 (OMIM:300699, 3/3)
- HDAC8 (histone deacetylase 8): Wilson-Turner syndrome (ORPHA:3459, very frequent)
- JARID2 (jumonji and AT-rich interaction domain containing 2): developmental delay with variable intellectual disability and dysmorphic facies (OMIM:620098, 3/16)
- KCNJ8 (potassium inwardly rectifying channel subfamily J member 8): Cantú syndrome (ORPHA:1517, frequent)
- LAS1L (LAS1 like ribosome biogenesis factor): Wilson-Turner syndrome (ORPHA:3459, very frequent)
- LBR (lamin B receptor): Greenberg dysplasia (OMIM:215140, 1/1)
- LMBRD2 (LMBR1 domain containing 2): developmental delay with variable neurologic and brain abnormalities (OMIM:619694, 1/10)
- MAP2K2 (mitogen-activated protein kinase kinase 2): cardiofaciocutaneous syndrome 4 (OMIM:615280, 2/2)
- MAP3K7 (mitogen-activated protein kinase kinase kinase 7): frontometaphyseal dysplasia 2 (OMIM:617137, 18/18); Frontometaphyseal dysplasia (ORPHA:1826, very frequent)
- MED16 (mediator complex subunit 16): Guillouet-Gordon syndrome (OMIM:621220, 1/18)
- OPHN1 (oligophrenin 1): intellectual developmental disorder, X-linked, syndromic, Billuart type (OMIM:300486)
- PAK3 (p21 (RAC1) activated kinase 3): intellectual developmental disorder, X-linked 30 (OMIM:300558, 2/5)
- PDGFRB (platelet derived growth factor receptor beta): skeletal overgrowth-craniofacial dysmorphism-hyperelastic skin-white matter lesions syndrome (OMIM:616592)
- PHF6 (PHD finger protein 6): Borjeson-Forssman-Lehmann syndrome (OMIM:301900); Borjeson-Forssman-Lehmann syndrome (ORPHA:127, frequent)
- PHF8 (PHD finger protein 8): intellectual developmental disorder, X-linked, syndromic, Siderius type (OMIM:300263)
- PIK3R1 (phosphoinositide-3-kinase regulatory subunit 1): SHORT syndrome (ORPHA:3163, occasional)
- PITX2 (paired like homeodomain 2): Axenfeld-Rieger syndrome type 1 (OMIM:180500)
- POLR3A (RNA polymerase III subunit A): Wiedemann-Rautenstrauch syndrome (OMIM:264090, 2/3)
- PRR12 (proline rich 12): neuroocular syndrome 1 (OMIM:619539, 1/3)
- PSMC3 (proteasome 26S subunit, ATPase 3): deafness, cataract, impaired intellectual development, and polyneuropathy (OMIM:619354, 3/3)
- PTH1R (parathyroid hormone 1 receptor): metaphyseal chondrodysplasia, Jansen type (OMIM:156400, 5/6)
- RBMX (RNA binding motif protein X-linked): intellectual developmental disorder, X-linked, syndromic, Shashi type (OMIM:300238, 7/7); X-linked intellectual disability, Shashi type (ORPHA:85286, very frequent)
- RPS6KA3 (ribosomal protein S6 kinase A3): Coffin-Lowry syndrome (OMIM:303600)
- SEC23A (SEC23 homolog A, COPII component): Craniolenticulosutural dysplasia (ORPHA:50814, very frequent); craniolenticulosutural dysplasia (OMIM:607812, 4/4)
- SHANK3 (SH3 and multiple ankyrin repeat domains 3): Phelan-McDermid syndrome (OMIM:606232)
- SOST (sclerostin): sclerosteosis 1 (OMIM:269500, 1/1)
- SP7 (Sp7 transcription factor): osteogenesis imperfecta type 12 (OMIM:613849, 1/1)
- SUZ12 (SUZ12 polycomb repressive complex 2 subunit): Imagawa-Matsumoto syndrome (OMIM:618786, 5/13)
- TAF1 (TATA-box binding protein associated factor 1): intellectual developmental disorder, X-linked, syndromic 33 (OMIM:300966, 7/10); X-linked intellectual disability-global development delay-facial dysmorphism-sacral caudal remnant syndrome (ORPHA:480907, frequent)
- TOE1 (target of EGR1, exonuclease): pontocerebellar hypoplasia type 7 (OMIM:614969, 1/13)
- UBE2A (ubiquitin conjugating enzyme E2 A): intellectual developmental disorder, X-linked, syndromic, Nascimento type (OMIM:300860, 5/5)
- WDR26 (WD repeat domain 26): Skraban-Deardorff syndrome (OMIM:617616, 2/14)
- ZSWIM6 (zinc finger SWIM-type containing 6): neurodevelopmental disorder with movement abnormalities, abnormal gait, and autistic features (OMIM:617865, 2/7)
